Organism: Mus musculus
Source: Alliance of Genome Resources curated wild-type expression
Aspect: anatomical structure

Genes expressed here (16):
- Antxr1 (anthrax toxin receptor 1): (TS27, RT-PCR) PMID:32244499; (TS28, RT-PCR) PMID:32244499
- Cep164 (centrosomal protein 164): (TS27, knock-in reporter) PMID:31990917
- Comp: (TS28, northern) PMID:21624478
- Edil3 (EGF-like repeats and discoidin I-like domains 3): (TS25, knock-in reporter) PMID:27505251
- Elavl1 (ELAV like RNA binding protein 1): (TS24, immunohistochemistry) PMID:26853752
- Gclc (glutamate-cysteine ligase, catalytic subunit): (TS24, RNA in situ) PMID:11933164
- Matn4 (matrilin 4): (TS27, immunohistochemistry) PMID:11279097
- Pdlim7 (PDZ and LIM domain 7): (TS26, knock-in reporter) PMID:24278323
- Scube2 (signal peptide, CUB domain, EGF-like 2): (TS23, RNA in situ) PMID:21822616; (TS24, RNA in situ) PMID:21822616
- Skil (SKI-like proto-oncogene): (TS28, RT-PCR) PMID:22767605
- Sned1 (sushi, nidogen and EGF-like domains 1): (TS26, RNA in situ) PMID:33012048
- Snorc (secondary ossification center associated regulator of chondrocyte maturation): (TS28, northern) PMID:21624478
- Timp1 (tissue inhibitor of metalloproteinase 1): (TS28, northern) PMID:11052264
- Timp2 (tissue inhibitor of metalloproteinase 2): (TS28, northern) PMID:11052264
- Timp3 (tissue inhibitor of metalloproteinase 3): (TS28, northern) PMID:11052264
- Ube2e1 (ubiquitin-conjugating enzyme E2E 1): (TS24, RNA in situ) PMID:22783725

Further genes annotated to more specific terms (3):
Col2a1, Col10a1, Mboat2

Structure: costal cartilage
Identifier: EMAPA:35262
Synonyms: rib costal cartilage
Parent terms: is a rib cartilage; part of axial skeleton thoracic region
Child terms with annotated genes: T1 rib costal cartilage (3)
